Elevated expression in Hepatocytes (cell type) (part 2 of 2)
Homo sapiens, Human Protein Atlas

Genes, continued:
- ARG1: (group enriched, 1282.8 nCPM)
- SOWAHB: (cell type enhanced, 23.4 nCPM)
- SDC1: (cell type enhanced, 682.2 nCPM)
- SLC1A1: (cell type enhanced, 225.9 nCPM)
- LIPG: (cell type enhanced, 120.2 nCPM)
- SLCO1B3: (cell type enriched, 66.3 nCPM)
- PRDX3: (cell type enhanced, 435.8 nCPM)
- SEC14L2: (cell type enhanced, 55.4 nCPM)
- TTC36: (group enriched, 586.8 nCPM)
- THNSL2 (threonine synthase like 2): (cell type enhanced, 63.6 nCPM)
- BNIP3: (cell type enhanced, 478.4 nCPM)
- MRPL41: (cell type enhanced, 998.8 nCPM)
- DHCR7: (cell type enhanced, 86.2 nCPM)
- PPARA: (cell type enhanced, 326.6 nCPM)
- INHBB: (cell type enhanced, 28.4 nCPM)
- ALDH4A1: (cell type enriched, 448.7 nCPM)
- GLDC: (cell type enhanced, 166.4 nCPM)
- KMO: (cell type enhanced, 108.3 nCPM)
- SLC25A15: (cell type enhanced, 206.9 nCPM)
- RAB17: (cell type enhanced, 167.1 nCPM)
- ACY3: (cell type enhanced, 22.9 nCPM)
- PHYH: (cell type enhanced, 172.2 nCPM)
- SIGIRR: (cell type enhanced, 450.6 nCPM)
- IGFBP4: (cell type enhanced, 587.9 nCPM)
- MYO1B: (cell type enhanced, 807.1 nCPM)
- ARSL: (cell type enhanced, 108.6 nCPM)
- TRPM8: (group enriched, 64.2 nCPM)
- CTPS1: (cell type enhanced, 92.3 nCPM)
- FST (follistatin): (cell type enhanced, 86.1 nCPM)
- EBP: (cell type enhanced, 9.4 nCPM)
- SLCO1B3-SLCO1B7 (SLCO1B3-SLCO1B7 readthrough): (cell type enriched, 170.9 nCPM)
- HINT1: (cell type enhanced, 2646.9 nCPM)
- HGD: (cell type enhanced, 734.0 nCPM)
- CYP2C9 (cytochrome P450 family 2 subfamily C member 9): (cell type enriched, 2814.4 nCPM)
- ITIH4: (cell type enhanced, 40.9 nCPM)
- FUOM (fucose mutarotase): (cell type enhanced, 662.8 nCPM)
- IDH1 (isocitrate dehydrogenase (NADP(+)) 1): (cell type enhanced, 374.0 nCPM)
- ACSM2A: (group enriched, 831.9 nCPM)
- C11orf24: (cell type enhanced, 140.7 nCPM)
- SULT1B1 (sulfotransferase family 1B member 1): (cell type enhanced, 61.9 nCPM)
- TMEM45A: (cell type enhanced, 146.3 nCPM)
- CFHR1: (group enriched, 131.2 nCPM)
- SLC22A10: (group enriched, 35.3 nCPM)
- SDSL: (cell type enhanced, 122.2 nCPM)
- AHSG: (cell type enriched, 1253.2 nCPM)
- SLC7A2: (cell type enhanced, 379.7 nCPM)
- POLR2L: (cell type enhanced, 1884.3 nCPM)
- KHK: (group enriched, 475.9 nCPM)
- DNMT3L: (group enriched, 22.1 nCPM)
- MT-ND4: (cell type enhanced, 36703.5 nCPM)
- TMEM82: (group enriched, 61.8 nCPM)
- APMAP (adipocyte plasma membrane associated protein): (cell type enhanced, 276.4 nCPM)
- PLCXD2: (cell type enhanced, 160.0 nCPM)
- RTP3: (cell type enriched, 104.0 nCPM)
- PSD4: (cell type enhanced, 74.6 nCPM)
- SLC25A18: (group enriched, 123.5 nCPM)
- AK4: (cell type enhanced, 275.6 nCPM)
- GNE: (cell type enhanced, 161.5 nCPM)
- OXER1: (cell type enhanced, 10.5 nCPM)
- FMO3: (cell type enriched, 600.5 nCPM)
- ACADSB: (cell type enriched, 655.8 nCPM)
- GPX2: (cell type enhanced, 906.8 nCPM)
- SLC30A10: (cell type enhanced, 237.2 nCPM)
- ETFA: (cell type enhanced, 523.5 nCPM)
- PCK2: (cell type enhanced, 13.5 nCPM)
- SLIRP: (cell type enhanced, 876.5 nCPM)
- LEAP2: (cell type enriched, 1981.7 nCPM)
- UGDH: (cell type enhanced, 346.1 nCPM)
- CYP7A1: (cell type enriched, 10.3 nCPM)
- NAGS: (cell type enhanced, 23.8 nCPM)
- INHBE: (cell type enriched, 43.0 nCPM)
- ARID3C (AT-rich interaction domain 3C): (cell type enhanced, 4.3 nCPM)
- SLC51A: (cell type enhanced, 59.7 nCPM)
- TRIM55: (cell type enhanced, 64.5 nCPM)
- SLC2A2 (solute carrier family 2 member 2): (cell type enhanced, 749.7 nCPM)
- ACAA2: (cell type enhanced, 854.3 nCPM)
- EFHD1: (cell type enhanced, 174.2 nCPM)
- ASL: (cell type enhanced, 343.9 nCPM)
- APOB: (group enriched, 3326.2 nCPM)
- ADGRA3: (cell type enhanced, 345.3 nCPM)
- IGFBP1: (group enriched, 1209.6 nCPM)
- SCD: (cell type enhanced, 250.3 nCPM)
- AK3: (cell type enhanced, 392.2 nCPM)
- ONECUT2: (cell type enhanced, 66.1 nCPM)
- CD302: (cell type enhanced, 242.7 nCPM)
- SERPINE1: (cell type enhanced, 349.1 nCPM)
- MT-ND2: (cell type enhanced, 16745.9 nCPM)
- F12: (cell type enhanced, 618.3 nCPM)
- CHRNA4: (cell type enhanced, 68.6 nCPM)
- CYP2C19: (cell type enhanced, 84.9 nCPM)
- UGT2B10: (cell type enriched, 14.2 nCPM)
- DHTKD1: (cell type enhanced, 400.6 nCPM)
- XYLB: (cell type enhanced, 142.2 nCPM)
- IL6R: (cell type enhanced, 259.6 nCPM)
- ALDH5A1: (cell type enhanced, 116.8 nCPM)
- ADI1 (acireductone dioxygenase 1): (cell type enriched, 308.8 nCPM)
- AGT: (group enriched, 2176.3 nCPM)
- FAM20A: (cell type enhanced, 155.5 nCPM)
- TMEM220: (cell type enhanced, 234.8 nCPM)
- ATP5ME: (cell type enhanced, 3036.6 nCPM)
- UQCR11: (cell type enhanced, 1831.2 nCPM)
- TMEM176B (transmembrane protein 176B): (cell type enhanced, 1286.0 nCPM)
- TST: (cell type enhanced, 437.0 nCPM)
- UGT2B4: (cell type enriched, 1054.5 nCPM)
- FXN: (cell type enhanced, 10.2 nCPM)
- MT-CO1: (cell type enhanced, 54246.7 nCPM)
- VTN: (group enriched, 2941.5 nCPM)
- G6PC1: (group enriched, 466.4 nCPM)
- SKP2: (cell type enhanced, 192.6 nCPM)
- SUCLG2: (cell type enhanced, 623.4 nCPM)
- HPN: (cell type enhanced, 715.3 nCPM)
- CYP3A43: (cell type enriched, 66.8 nCPM)
- MT-CO2: (cell type enhanced, 57294.1 nCPM)
- DNAJC22: (cell type enhanced, 84.4 nCPM)
- C2: (cell type enhanced, 8.1 nCPM)
- ACSM2B: (group enriched, 1415.5 nCPM)
- EBPL: (cell type enhanced, 349.7 nCPM)
- SUSD3: (cell type enhanced, 89.3 nCPM)
- LRRC3C: (cell type enhanced, 1.7 nCPM)
- SERPINA4: (cell type enhanced, 9.4 nCPM)
- NDUFC2: (cell type enhanced, 756.6 nCPM)
- THOP1: (cell type enhanced, 99.7 nCPM)
- RIDA: (cell type enriched, 954.0 nCPM)
- FBP1: (cell type enhanced, 665.7 nCPM)
- CCDC167: (cell type enhanced, 159.4 nCPM)
- CPN1: (group enriched, 49.4 nCPM)
- SLC22A7: (group enriched, 352.9 nCPM)
- SYNJ2BP-COX16: (cell type enhanced, 1.7 nCPM)
- CIDEB: (cell type enhanced, 3.1 nCPM)
- SUOX: (cell type enhanced, 55.6 nCPM)
- TTPAL: (cell type enhanced, 74.0 nCPM)
- CRYZ: (cell type enhanced, 261.1 nCPM)
- HSPE1: (cell type enhanced, 994.7 nCPM)
- TUBE1: (cell type enhanced, 102.3 nCPM)
- HYAL1: (cell type enhanced, 150.8 nCPM)
- CTSZ: (cell type enhanced, 431.0 nCPM)
- MT1M: (cell type enhanced, 1383.2 nCPM)
- MT-ND3: (cell type enhanced, 22175.9 nCPM)
- SAT2: (cell type enhanced, 327.9 nCPM)
- NECAB2: (cell type enhanced, 22.6 nCPM)
- MT1H: (cell type enhanced, 3263.1 nCPM)
- LAMTOR2: (cell type enhanced, 361.0 nCPM)
- LRRC75B: (cell type enhanced, 29.0 nCPM)
- MPPED1: (cell type enhanced, 16.6 nCPM)
- C2orf72: (cell type enhanced, 171.3 nCPM)
- DNAJC12: (cell type enhanced, 94.7 nCPM)
- FAH: (cell type enhanced, 339.2 nCPM)
- EPO: (cell type enhanced, 6.8 nCPM)
- APOA2: (cell type enriched, 52172.4 nCPM)
- HIGD1A: (cell type enhanced, 37.3 nCPM)
- DEXI: (cell type enhanced, 126.6 nCPM)
- RGS14: (cell type enhanced, 73.2 nCPM)
- TMEM208: (cell type enhanced, 249.5 nCPM)
- BLVRB: (cell type enhanced, 861.7 nCPM)
- DMGDH: (cell type enhanced, 251.3 nCPM)
- SPDYC: (cell type enhanced, 4.1 nCPM)
- PTGR1: (cell type enhanced, 1262.3 nCPM)
- PCK1: (group enriched, 1464.1 nCPM)
- H6PD: (cell type enhanced, 194.5 nCPM)
- PPP1R1A: (group enriched, 258.6 nCPM)
- TMEM100: (cell type enhanced, 20.7 nCPM)
- NDUFA11: (cell type enhanced, 621.8 nCPM)
- UQCRQ: (cell type enhanced, 5654.0 nCPM)
- BOK: (cell type enhanced, 122.1 nCPM)
- CLRN3: (cell type enhanced, 50.6 nCPM)
- RTL4: (cell type enhanced, 28.4 nCPM)
- HLF: (cell type enhanced, 263.7 nCPM)
- GPD1: (cell type enhanced, 134.1 nCPM)
- NDUFA1: (cell type enhanced, 1151.9 nCPM)
- UROC1: (group enriched, 62.1 nCPM)
- CYP1A1: (cell type enhanced, 13.6 nCPM)
- SLC10A1: (cell type enhanced, 217.0 nCPM)
- RPS27L: (cell type enhanced, 1069.0 nCPM)
- GLYAT: (cell type enhanced, 568.8 nCPM)
- SMOC1: (cell type enhanced, 205.4 nCPM)
- WDR81: (cell type enhanced, 22.1 nCPM)
- SLC39A14: (cell type enhanced, 677.6 nCPM)
- NDUFA6: (cell type enhanced, 466.4 nCPM)
- ECI2: (cell type enhanced, 216.0 nCPM)
- C11orf98: (cell type enhanced, 9.8 nCPM)
- ANGPTL4: (cell type enhanced, 220.5 nCPM)
- ACP2: (cell type enhanced, 100.9 nCPM)
- SC5D: (cell type enhanced, 179.5 nCPM)
- C1S: (cell type enhanced, 3326.7 nCPM)
- MAT1A: (cell type enriched, 6544.3 nCPM)
- HNMT: (cell type enhanced, 241.4 nCPM)
- POR: (cell type enhanced, 709.7 nCPM)
- SDS: (group enriched, 480.7 nCPM)
- BPHL: (cell type enhanced, 96.9 nCPM)
- AKR1C3: (cell type enhanced, 414.0 nCPM)
- CYP2A7: (cell type enriched, 196.3 nCPM)
- EPHX1: (cell type enhanced, 1002.0 nCPM)
- NIPSNAP1: (cell type enhanced, 45.3 nCPM)
- GNMT: (cell type enriched, 1065.6 nCPM)
- AGXT (alanine--glyoxylate aminotransferase): (cell type enriched, 2420.9 nCPM)
- CFH: (cell type enhanced, 124.0 nCPM)
- IGFLR1: (cell type enhanced, 22.1 nCPM)
- APOH: (cell type enriched, 9195.7 nCPM)
- IVD: (cell type enhanced, 170.0 nCPM)
- ART4: (cell type enhanced, 86.1 nCPM)
- AKR1C1: (cell type enhanced, 794.7 nCPM)
- HGFAC: (cell type enhanced, 91.1 nCPM)
- UGT2B15: (cell type enhanced, 43.9 nCPM)
- LECT2: (cell type enhanced, 107.3 nCPM)
- SLCO1B1: (cell type enriched, 247.1 nCPM)
- AFP: (cell type enriched, 141.2 nCPM)
- SLC9B2: (cell type enhanced, 79.9 nCPM)
- MGAT2: (cell type enhanced, 71.1 nCPM)
- MT1G: (cell type enhanced, 16899.1 nCPM)
- HINT2: (cell type enhanced, 24.4 nCPM)
- ISOC1: (cell type enhanced, 109.3 nCPM)
- ELFN1: (cell type enhanced, 17.0 nCPM)
- FBXO2: (cell type enhanced, 112.8 nCPM)
- ALDH1A1: (cell type enhanced, 876.5 nCPM)
- COX6C: (cell type enhanced, 2106.9 nCPM)
- HSD17B2: (cell type enhanced, 235.1 nCPM)
- C1orf53: (cell type enhanced, 72.5 nCPM)
- FGL1: (cell type enriched, 7991.4 nCPM)
- HP: (cell type enriched, 65516.9 nCPM)
- SLC2A10: (cell type enhanced, 59.7 nCPM)
- ABCC2: (cell type enriched, 583.5 nCPM)
- MT-ND1: (cell type enhanced, 14992.5 nCPM)
- ADH6: (cell type enriched, 436.7 nCPM)
- ROMO1: (cell type enhanced, 707.7 nCPM)
- ERRFI1: (cell type enhanced, 1316.1 nCPM)
- FAM9B (family with sequence similarity 9 member B): (cell type enhanced, 19.1 nCPM)
- MANEA: (cell type enhanced, 68.8 nCPM)
- N4BP2L1: (cell type enhanced, 161.9 nCPM)
- KLHDC7A: (cell type enhanced, 8.5 nCPM)
- RABEPK: (cell type enhanced, 109.6 nCPM)
- SHC2: (cell type enhanced, 66.5 nCPM)
- CP: (cell type enhanced, 1510.9 nCPM)
- MCRIP2: (cell type enhanced, 236.3 nCPM)
- KNG1: (group enriched, 2200.9 nCPM)
- TF: (group enriched, 8185.4 nCPM)
- CYP2A6: (cell type enriched, 322.5 nCPM)
- SEC14L4: (cell type enhanced, 39.0 nCPM)
- NDUFB1: (cell type enhanced, 1858.1 nCPM)
- NAT1: (cell type enhanced, 47.5 nCPM)
- ATF5: (cell type enriched, 1266.9 nCPM)
- TIMM13: (cell type enhanced, 489.6 nCPM)
- SIGMAR1: (cell type enhanced, 108.2 nCPM)
- SHFL: (cell type enhanced, 101.5 nCPM)
- C1orf115: (cell type enhanced, 136.4 nCPM)
- GATM: (group enriched, 1859.5 nCPM)
- SERPINA6: (cell type enhanced, 47.4 nCPM)
- PZP: (cell type enhanced, 71.2 nCPM)
- ANGPTL3 (angiopoietin like 3): (cell type enriched, 655.2 nCPM)
- ABCC3: (cell type enhanced, 419.5 nCPM)
- ITIH2: (cell type enriched, 538.8 nCPM)
- FGFRL1: (cell type enhanced, 40.4 nCPM)
- ABCC9: (cell type enhanced, 216.5 nCPM)
- MT-ATP8: (cell type enhanced, 410.8 nCPM)
- ACSM5: (cell type enriched, 307.9 nCPM)
- ACO1: (cell type enhanced, 236.0 nCPM)
- FGF21: (group enriched, 7.7 nCPM)
- ISOC2: (cell type enhanced, 322.3 nCPM)
- CPS1: (cell type enriched, 2626.5 nCPM)
- SLC13A5 (solute carrier family 13 member 5): (cell type enhanced, 440.0 nCPM)
- ADCY1: (cell type enhanced, 103.1 nCPM)
- PCBD1: (cell type enhanced, 604.9 nCPM)
- TMEM177: (cell type enhanced, 36.8 nCPM)
- PIK3C2G: (cell type enhanced, 287.4 nCPM)
- HHEX: (cell type enhanced, 65.9 nCPM)
- MMACHC: (cell type enhanced, 28.3 nCPM)
- TOMM5: (cell type enhanced, 66.5 nCPM)
- ADH1C (alcohol dehydrogenase 1C (class I), gamma polypeptide): (cell type enhanced, 196.9 nCPM)
- ADH4: (cell type enriched, 1345.1 nCPM)
- NR1H4: (cell type enhanced, 255.6 nCPM)
- MRPL24: (cell type enhanced, 161.4 nCPM)
- TAT (tyrosine aminotransferase): (cell type enriched, 5253.2 nCPM)
- DMRTA1: (cell type enhanced, 36.3 nCPM)
- TP53INP1 (tumor protein p53 inducible nuclear protein 1): (cell type enhanced, 229.7 nCPM)
- PEBP1: (cell type enhanced, 2597.5 nCPM)
- SAA4: (cell type enriched, 1879.3 nCPM)
- CERS2: (cell type enhanced, 219.8 nCPM)
- ABCA6: (cell type enhanced, 238.2 nCPM)
- DPM3: (cell type enhanced, 289.8 nCPM)
- GSTA2: (cell type enhanced, 163.7 nCPM)
- SHMT2: (cell type enhanced, 205.2 nCPM)
- C1orf226 (chromosome 1 open reading frame 226): (cell type enhanced, 32.1 nCPM)
- SERPING1: (cell type enhanced, 2775.5 nCPM)
- MOCS2: (cell type enhanced, 143.0 nCPM)
- TBCA: (cell type enhanced, 1393.6 nCPM)
- KLB (klotho beta): (cell type enhanced, 54.1 nCPM)
- TMEM86B: (cell type enhanced, 38.9 nCPM)
- HPD: (cell type enriched, 1643.3 nCPM)
- DDT: (cell type enhanced, 3219.6 nCPM)
- NPBWR1: (cell type enhanced, 1.2 nCPM)
- NUGGC: (group enriched, 84.0 nCPM)
- NR1I2: (cell type enhanced, 39.7 nCPM)
- ACOT6: (cell type enhanced, 7.7 nCPM)
- PAH: (cell type enhanced, 1063.0 nCPM)
- APCS: (cell type enriched, 4780.8 nCPM)
- AKR1C8 (aldo-keto reductase family 1 member C8): (group enriched, 54.2 nCPM)
- HAO2: (group enriched, 397.1 nCPM)
- TFR2: (cell type enhanced, 531.0 nCPM)
- GBP7: (cell type enhanced, 11.3 nCPM)
- MSMO1: (cell type enhanced, 346.5 nCPM)
- HPX: (cell type enriched, 6458.7 nCPM)
- NBPF20: (cell type enhanced, 40.0 nCPM)
- F2: (cell type enriched, 1119.0 nCPM)
- AFM: (group enriched, 438.3 nCPM)
- GJB1 (gap junction protein beta 1): (cell type enhanced, 335.9 nCPM)
- TMED2: (cell type enhanced, 621.2 nCPM)
- PAPSS2: (cell type enhanced, 293.4 nCPM)
- SERPINA1: (cell type enhanced, 9263.3 nCPM)
- SELENOO: (cell type enhanced, 151.9 nCPM)
- PGLYRP2: (cell type enriched, 199.1 nCPM)
- PXMP2: (group enriched, 111.5 nCPM)
- SLC25A1: (cell type enhanced, 208.3 nCPM)
- PDIA5: (cell type enhanced, 104.2 nCPM)
- AOX1: (group enriched, 1128.3 nCPM)
- GAS2: (cell type enhanced, 291.4 nCPM)
- F5: (cell type enhanced, 487.0 nCPM)
- GPER1: (cell type enhanced, 27.7 nCPM)
- FMO4: (cell type enhanced, 51.6 nCPM)
- PFKFB1: (group enriched, 97.2 nCPM)
- COPZ2: (cell type enhanced, 45.8 nCPM)
- ASB13: (cell type enhanced, 101.0 nCPM)
- VKORC1: (cell type enhanced, 2.5 nCPM)
- IGSF23 (immunoglobulin superfamily member 23): (cell type enhanced, 43.7 nCPM)
- HABP2: (cell type enhanced, 246.8 nCPM)
- MYCL: (cell type enhanced, 31.2 nCPM)
- BKGD: (cell type enhanced, 108.6 nCPM)
- MAMDC4: (cell type enhanced, 30.1 nCPM)
- GLMP: (cell type enhanced, 83.9 nCPM)
- SLC30A1: (cell type enhanced, 105.6 nCPM)
- GSTZ1: (cell type enhanced, 482.7 nCPM)
- GCSH: (cell type enhanced, 4.5 nCPM)
- FGG: (cell type enriched, 8736.4 nCPM)
- NAT2: (cell type enhanced, 74.1 nCPM)
- PGPEP1: (cell type enhanced, 90.9 nCPM)
- MTHFD1: (cell type enhanced, 198.5 nCPM)
- PLA1A: (cell type enhanced, 37.7 nCPM)
- BCO2: (cell type enhanced, 185.4 nCPM)
- HJV: (cell type enriched, 192.1 nCPM)
- CISD3 (CDGSH iron sulfur domain 3): (cell type enhanced, 64.9 nCPM)
- CPN2: (cell type enriched, 203.5 nCPM)
- EHHADH: (cell type enhanced, 401.7 nCPM)
- GBA3: (cell type enhanced, 117.1 nCPM)
- CYP4A11: (cell type enriched, 678.5 nCPM)
- HRG (histidine rich glycoprotein): (cell type enriched, 513.4 nCPM)
- C9: (cell type enriched, 2516.7 nCPM)
- LBP (lipopolysaccharide binding protein): (cell type enriched, 514.3 nCPM)
- HSD17B4 (hydroxysteroid 17-beta dehydrogenase 4): (cell type enhanced, 348.7 nCPM)
- CLU: (cell type enhanced, 4532.6 nCPM)
- FABP1: (cell type enhanced, 5907.7 nCPM)
- GPC6: (cell type enhanced, 901.2 nCPM)
- OCEL1: (cell type enhanced, 107.0 nCPM)
- MT-ND6: (cell type enhanced, 559.9 nCPM)
- HAAO: (group enriched, 295.5 nCPM)
- CDC37L1: (cell type enhanced, 183.7 nCPM)
- TIMM8B: (cell type enhanced, 518.3 nCPM)
- SDF2L1: (cell type enhanced, 324.6 nCPM)
- CMBL: (cell type enhanced, 231.5 nCPM)
- RDH16: (cell type enriched, 415.7 nCPM)
- GCAT: (cell type enhanced, 74.3 nCPM)
- SLC38A3 (solute carrier family 38 member 3): (cell type enhanced, 134.6 nCPM)
- CYP27A1: (cell type enhanced, 513.1 nCPM)
- DHRS4: (cell type enhanced, 21.5 nCPM)
- ECHS1: (cell type enhanced, 1715.8 nCPM)
- USP39 (ubiquitin specific peptidase 39): (cell type enhanced, 652.9 nCPM)
- QPRT: (cell type enhanced, 368.0 nCPM)
- CYP4F3: (group enriched, 696.6 nCPM)
- SMIM14: (cell type enhanced, 770.9 nCPM)
- APOA5: (cell type enriched, 1587.6 nCPM)
- GGCX: (cell type enhanced, 181.1 nCPM)
- CHN2: (cell type enhanced, 484.3 nCPM)
- SERPIND1: (cell type enriched, 326.3 nCPM)
- DPYS: (group enriched, 686.5 nCPM)
- ABLIM3: (cell type enhanced, 339.9 nCPM)
- C8B: (cell type enriched, 350.5 nCPM)
- MST1: (cell type enriched, 358.7 nCPM)
- ALDH1B1: (cell type enhanced, 156.0 nCPM)
- ENTPD5: (cell type enhanced, 163.8 nCPM)
- MPST: (cell type enhanced, 650.0 nCPM)
- ECI1: (cell type enhanced, 298.8 nCPM)
- ACAA1: (cell type enhanced, 841.2 nCPM)
- SEMA4G: (cell type enhanced, 72.4 nCPM)
- PCSK9: (cell type enhanced, 21.9 nCPM)
- MTHFS: (cell type enhanced, 191.4 nCPM)
- CAT: (cell type enhanced, 581.5 nCPM)
- GDPD4: (cell type enhanced, 11.3 nCPM)
- TMT1B: (cell type enhanced, 93.1 nCPM)
- ARMC6: (cell type enhanced, 66.5 nCPM)
- MT-ND5: (cell type enhanced, 6724.7 nCPM)
- IER3IP1: (cell type enhanced, 37.4 nCPM)
- PAQR9 (progestin and adipoQ receptor family member 9): (cell type enhanced, 27.8 nCPM)
- NAT8: (cell type enhanced, 58.7 nCPM)
- ZC3H13: (cell type enhanced, 493.6 nCPM)
- SPP2: (cell type enriched, 358.8 nCPM)
- PLGLB1: (cell type enhanced, 14.1 nCPM)
- IYD: (cell type enhanced, 35.7 nCPM)
- ESR1: (cell type enhanced, 394.3 nCPM)
- TDO2: (cell type enriched, 166.6 nCPM)
- C4BPB: (cell type enriched, 685.8 nCPM)
- CYP4F11: (cell type enhanced, 68.2 nCPM)
- A2M: (cell type enhanced, 757.8 nCPM)
- LIPC: (cell type enhanced, 302.8 nCPM)
- APOL6: (cell type enhanced, 155.3 nCPM)
- CYP2E1: (cell type enriched, 7806.9 nCPM)
- CFHR4: (cell type enriched, 62.8 nCPM)
- KLF15: (cell type enhanced, 70.8 nCPM)
- SKIDA1: (cell type enhanced, 13.2 nCPM)
- SLAMF9: (cell type enhanced, 3.5 nCPM)
- LBX2: (cell type enhanced, 5.8 nCPM)
- GUCD1: (cell type enhanced, 196.4 nCPM)
- FURIN: (cell type enhanced, 147.7 nCPM)
- HMGCL: (cell type enhanced, 194.1 nCPM)
- CTXND1: (cell type enhanced, 43.5 nCPM)
- CYP2D6: (group enriched, 109.4 nCPM)
- MASP1: (cell type enhanced, 108.9 nCPM)
- SERPINA11: (cell type enriched, 272.2 nCPM)
- GC: (cell type enhanced, 2860.9 nCPM)
- TMBIM6: (cell type enhanced, 2811.4 nCPM)
- CLUH (CLUH binding protein of NUMT mRNA): (cell type enhanced, 148.3 nCPM)
- CIAO2A: (cell type enhanced, 268.9 nCPM)
- SLCO2B1: (group enriched, 263.8 nCPM)
- ENSG00000273047: (cell type enhanced, 3.1 nCPM)
- GOT2: (cell type enhanced, 210.6 nCPM)
- RORC: (cell type enhanced, 65.9 nCPM)
- LCAT: (group enriched, 241.4 nCPM)
- ASGR1: (cell type enriched, 1286.5 nCPM)
- ECM2: (cell type enhanced, 91.1 nCPM)
- TMPRSS6: (group enriched, 116.4 nCPM)
- MT1X: (cell type enhanced, 5210.4 nCPM)
- ENSG00000249319: (cell type enhanced, 44.4 nCPM)
- SULT1E1: (cell type enhanced, 16.0 nCPM)
- EI24: (cell type enhanced, 700.0 nCPM)
- MMAB: (cell type enhanced, 220.4 nCPM)
- DCXR: (cell type enhanced, 4221.6 nCPM)
- PTP4A1: (cell type enhanced, 32.0 nCPM)
- CRP: (cell type enriched, 2370.8 nCPM)
- PRDX4 (peroxiredoxin 4): (cell type enhanced, 575.5 nCPM)
- ENSG00000289697: (cell type enhanced, 2.4 nCPM)
- IGSF9 (immunoglobulin superfamily member 9): (cell type enhanced, 28.8 nCPM)
- ALB: (cell type enriched, 81391.2 nCPM)
- TM4SF5: (cell type enhanced, 177.7 nCPM)
- PUS3: (cell type enhanced, 35.8 nCPM)
- CUX2: (group enriched, 629.0 nCPM)
- ANGPTL6: (cell type enhanced, 9.5 nCPM)
- ANO1: (cell type enhanced, 411.8 nCPM)
- EXOC3L4: (cell type enhanced, 42.1 nCPM)
- RBP4: (cell type enriched, 15825.7 nCPM)
- LMAN1: (cell type enhanced, 476.0 nCPM)
- PROSER2: (cell type enhanced, 95.6 nCPM)
- SCP2: (cell type enhanced, 1656.5 nCPM)
- AKR1C4: (cell type enriched, 807.8 nCPM)
- AMBP: (cell type enriched, 12897.0 nCPM)
- PDIA4 (protein disulfide isomerase family A member 4): (cell type enhanced, 653.3 nCPM)
- SHH: (cell type enhanced, 25.0 nCPM)
- ABRACL: (cell type enhanced, 292.3 nCPM)
- RNF128: (cell type enhanced, 89.1 nCPM)
- ORM1: (cell type enriched, 63160.9 nCPM)
- AMFR: (cell type enhanced, 202.5 nCPM)
- SLC27A2: (cell type enhanced, 300.1 nCPM)
